origin
Homo sapiens, Harmonizome dataset GeneRIF Biological Term Annotations

Set type: biological term
Association: gene-biological term associations from literature-supported statements describing functions of genes
Measurement: association by literature curation

Genes (495):
ABCA12, ABCA4, ACE, ADAM15, ADAM17, ADAM9, ADCYAP1, ADH1B, ADM, AFF2, AGER, AGRN, AKT1, ALDH1B1, ALDH2, ALDH7A1, ALG2, ALOX12B, AMH, ANGPT1, ANGPT2, ANGPTL4, ANKS1B, ANTXR1, APAF1,
APC, APOA1, APOB, APOE, APP, AR, ATL1, ATM, ATP2A2, ATP7B, ATXN10, ATXN2, ATXN7, AURKC, BAK1, BCL10, BCL2, BCL6, BCS1L, BDNF, BLM, BMP2, BRAF, BRCA1, BRCA2,
BST1, BST2, C1QTNF5, C9orf72, CA12, CA2, CA9, CADPS2, CARD14, CARTPT, CASZ1, CBLIF, CCKBR, CCL2, CCL24, CCND1, CCNE1, CCR2, CCR4, CCR5, CD14, CD36, CD38, CD6, CD68,
CD8A, CDC45, CDC6, CDC7, CDK2, CDKN2A, CDT1, CDX2, CEACAM5, CFTR, CGAS, CHEK1, CHEK2, CHGA, CHGB, CHIT1, CHRNE, CINP, CLDN5, CLEC4A, CLEC4M, CLSPN, CMAHP, CNGB3, COG8,
COL4A1, COL4A5, CRP, CRYBB1, CRYBB2, CRYGS, CTC1, CTF1, CTH, CUX1, CXCL8, CYP17A1, CYP19A1, CYP1A1, CYP1B1, CYP2C9, DAPK1, DBF4, DDX3Y, DEFB103B, DEFB4A, DHDDS, DLK1, DNAJC19, DNAJC6,
DPYD, DRD1, DRD4, DSG3, DSP, ECEL1, EEF1A1, EGFR, EGLN3, EGR1, EGR2, EGR3, ENG, EPCAM, ERBB2, ERCC2, ERG, ETS1, EWSR1, F12, F13A1, F2RL2, F5, F8, FAN1,
FANCA, FAS, FASN, FASTK, FCER1A, FCGBP, FCGR3B, FGF19, FGFR1, FGFR3, FHIT, FLT1, FMR1, FOLR1, FOS, FOXP1, FOXP2, FRMD3, FSHR, FTO, FUS, GALC, GAN, GATA3, GBA1,
GDAP1, GFAP, GJA1, GJA8, GJB2, GLA, GLB1, GLYAT, GMNN, GNAQ, GNAS, GNPTAB, GRIA1, GSTM1, GSTT1, H2AX, H3-4, HADHA, HBA2, HBB, HERC2, HEXA, HFE, HIF1A, HLA-A,
HLA-B, HLA-C, HLA-DPA1, HLA-DQB1, HLA-DRB1, HLA-F, HMGA2, HNF4A, HOXB13, HPRT1, HRAS, HSPA1A, HSPD1, HTRA2, ID1, IDH1, IDH2, IDS, IGF2BP3, IGH, IGL, IL15, IL1A, IL1B, IL1RN,
IL24, IL2RA, IL2RB, IL2RG, IL6, IMPDH1, IMPDH2, INHA, IRF6, ISL1, ITGAE, ITGAV, ITGAX, ITGB1, ITGB3, ITGB5, ITGB6, ITGB8, ITPA, JUN, KAT2B, KCNJ5, KCNQ1, KERA, KIT,
KLK3, KLK8, KMT2A, KMT5A, KRAS, KRT1, KRT20, KRT7, L1CAM, LAMA3, LGALS1, LGALS3, LIPH, LMNB2, LOXL1, LRP1, LRP6, LRRK2, MAGED2, MALT1, MAPT, MBP, MBTPS2, MCM10, MCM2,
MCPH1, MCTP2, MDM2, MECP2, MEFV, MEG3, MET, MIA, MIR125B1, MIR127, MIR155, MIR222, MIR423, MIR433, MKI67, MLH1, MLXIPL, MMP19, MMP26, MMP7, MSH2, MSLN, MSTN, MTHFR, MUC16,
MUTYH, MYB, MYC, MYH6, MYOC, NAB2, NAGS, NANOG, NAPSA, NAT2, NBN, NCR2, NCR3, NDUFA13, NES, NEUROG3, NEWENTRY, NF1, NFKB1, NGFR, NKX2-1, NKX2-2, NKX2-5, NKX3-1, NLRP7,
NOD2, NOS2, NOTCH1, NPHS2, NPM1, NPPB, NPR2, NR0B1, NR1H3, NR4A2, NR5A1, NRAS, NRGN, NUTM1, OCRL, OPRM1, OPTN, ORC1, ORC2, ORC3, ORC4, P2RX7, PAH, PARP1, PAX5,
PAX6, PAX7, PAX8, PDF, PDGFA, PDGFRB, PDLIM1, PDPN, PDX1, PGF, PHOX2B, PIK3CA, PINK1, PLAUR, PMM2, PMS2, PNKD, PNOC, POLG, POMGNT1, POU2F3, POU5F1, PPARG, PPP1R2, PRKN,
PRNP, PROK2, PRPF31, PRSS8, PSEN1, PTBP1, PTGS2, RAB23, RASSF1, RB1, RETN, RHD, RLBP1, RNLS, RORA, RPA1, RS1, S100P, SAG, SCN1A, SCN5A, SCNN1A, SDC1, SEC23B, SERPINA1,
SERPINA9, SERPINB3, SERPINE1, SERPING1, SGCE, SHBG, SI, SIGLEC14, SLC12A6, SLC24A5, SLC25A13, SLC26A4, SLC2A10, SLC45A3, SLC6A4, SMAD3, SMARCE1, SMN1, SNAI2, SNX10, SOD1, SOHLH2, SOX10, SOX2, SPATA18,
SPI1, SPP1, SRD5A2, SSRP1, ST14, ST7, STAT4, STAT6, STK11, STN1, STOML2, STOX1, STS, SUMF1, TAC1, TACSTD2, TAP2, TCF7L2, TEAD1, TERF2, TERT, TFF1, TGFB1, TGFB3, TGFBI,
THADA, THAP1, TLR2, TLR4, TMEM70, TMPRSS2, TMPRSS3, TNFRSF13C, TNFRSF8, TNFSF13, TNKS, TNKS2, TOP1, TP53, TP63, TPMT, TPP1, TTF1, TTN, TTR, TYMS, UBE3A, UCHL1, UPK2, USH1C,
USH2A, USP26, VAV1, VDR, VEGFA, VHL, VKORC1, VSX2, WDR48, WT1, XRCC1, XRCC3, XRCC5, XRCC6, YBX1, ZAP70, ZBTB16, ZP1, ZP2, ZP3
